Organism: Mus musculus
Source: Alliance of Genome Resources disease annotations
Evidence codes: IEA electronic annotation

Associated genes (10):
- Rab3a (RAB3A, member RAS oncogene family): implicated via orthology, IEA based on SEC4 (Sce)
- Rab8b (RAB8B, member RAS oncogene family): implicated via orthology, IEA based on SEC4 (Sce)
- Rab8a (RAB8A, member RAS oncogene family): implicated via orthology, IEA based on SEC4 (Sce)
- Rab3c (RAB3C, member RAS oncogene family): implicated via orthology, IEA based on SEC4 (Sce)
- Rab3b (RAB3B, member RAS oncogene family): implicated via orthology, IEA based on SEC4 (Sce)
- Rab12 (RAB12, member RAS oncogene family): implicated via orthology, IEA based on SEC4 (Sce)
- Rab10 (RAB10, member RAS oncogene family): implicated via orthology, IEA based on SEC4 (Sce)
- Dym (dymeclin): implicated via orthology, IEA based on DYM (Hsa)
- Rab13 (RAB13, member RAS oncogene family): implicated via orthology, IEA based on SEC4 (Sce)
- Rab3d (RAB3D, member RAS oncogene family): implicated via orthology, IEA based on SEC4 (Sce)

Further genes annotated to more specific terms (1):
Rab33b

Disease: Dyggve-Melchior-Clausen disease
A spondyloepimetaphyseal dysplasia characterized by clawed fingers, platyspondyly of the spine, abnormalities of the iliac crest, intellectual disability and mucopolysaccharide in the urine that has material basis in homozygous or compound heterozygous mutation in the DYM gene on chromosome 18q21.
Identifier: DOID:0111167
Synonyms: DMC; DMC disease; Dyggve-Melchior-Clausen syndrome; Dyggve-Melchior-Clausen syndrome X linked; pseudo-Morquio disease type I
Parent terms: is a autosomal recessive disease; is a spondyloepimetaphyseal dysplasia; is a intellectual disability; is a syndrome; is a Dwarfism
Child terms with annotated genes: Smith-McCort dysplasia (11)
